# adaptive thermogenesis (GO:1990845)

Organism: Homo sapiens
Source: miEAA, GO Annotations indirect mature

microRNAs (256):
hsa-let-7a-3p, hsa-let-7b-3p, hsa-let-7b-5p, hsa-let-7c-3p, hsa-let-7e-5p, hsa-let-7f-1-3p, hsa-let-7f-2-3p, hsa-miR-1-3p, hsa-miR-101-3p, hsa-miR-103a-3p, hsa-miR-106b-5p, hsa-miR-10a-5p, hsa-miR-10b-5p, hsa-miR-1185-1-3p, hsa-miR-1185-2-3p, hsa-miR-1207-5p, hsa-miR-1226-3p, hsa-miR-1229-3p, hsa-miR-1233-5p, hsa-miR-1245b-3p, hsa-miR-1249-5p, hsa-miR-127-5p, hsa-miR-1270, hsa-miR-130a-3p, hsa-miR-130b-3p,
hsa-miR-1321, hsa-miR-133a-3p, hsa-miR-139-3p, hsa-miR-144-3p, hsa-miR-1468-3p, hsa-miR-149-3p, hsa-miR-149-5p, hsa-miR-15a-5p, hsa-miR-16-1-3p, hsa-miR-17-5p, hsa-miR-186-5p, hsa-miR-18a-3p, hsa-miR-190a-3p, hsa-miR-1910-3p, hsa-miR-1972, hsa-miR-198, hsa-miR-19a-3p, hsa-miR-19b-3p, hsa-miR-2113, hsa-miR-2117, hsa-miR-2276-5p, hsa-miR-2467-3p, hsa-miR-26a-5p, hsa-miR-27b-3p, hsa-miR-301a-3p,
hsa-miR-301b-3p, hsa-miR-3065-3p, hsa-miR-30a-3p, hsa-miR-30c-1-3p, hsa-miR-30c-2-3p, hsa-miR-30c-5p, hsa-miR-30d-3p, hsa-miR-30e-3p, hsa-miR-3133, hsa-miR-3150b-3p, hsa-miR-3154, hsa-miR-3163, hsa-miR-3173-5p, hsa-miR-3179, hsa-miR-3180, hsa-miR-3180-3p, hsa-miR-3184-5p, hsa-miR-3196, hsa-miR-3198, hsa-miR-3202, hsa-miR-320a-3p, hsa-miR-320e, hsa-miR-329-5p, hsa-miR-331-3p, hsa-miR-335-5p,
hsa-miR-338-3p, hsa-miR-342-5p, hsa-miR-34a-3p, hsa-miR-361-5p, hsa-miR-3611, hsa-miR-3613-3p, hsa-miR-3646, hsa-miR-3662, hsa-miR-3666, hsa-miR-3668, hsa-miR-3678-3p, hsa-miR-3692-3p, hsa-miR-3714, hsa-miR-377-5p, hsa-miR-3924, hsa-miR-3936, hsa-miR-3942-3p, hsa-miR-3945, hsa-miR-3960, hsa-miR-410-3p, hsa-miR-423-5p, hsa-miR-4251, hsa-miR-4257, hsa-miR-4265, hsa-miR-4277,
hsa-miR-4281, hsa-miR-4290, hsa-miR-4295, hsa-miR-4296, hsa-miR-4322, hsa-miR-4328, hsa-miR-4434, hsa-miR-4467, hsa-miR-4476, hsa-miR-4493, hsa-miR-4510, hsa-miR-4516, hsa-miR-4530, hsa-miR-4531, hsa-miR-4536-3p, hsa-miR-454-3p, hsa-miR-4632-3p, hsa-miR-4648, hsa-miR-4650-5p, hsa-miR-4654, hsa-miR-4663, hsa-miR-4668-5p, hsa-miR-4671-3p, hsa-miR-4688, hsa-miR-4691-5p,
hsa-miR-4707-3p, hsa-miR-4708-3p, hsa-miR-4711-5p, hsa-miR-4719, hsa-miR-4728-3p, hsa-miR-4728-5p, hsa-miR-4739, hsa-miR-4753-3p, hsa-miR-4756-5p, hsa-miR-4761-3p, hsa-miR-4763-3p, hsa-miR-4769-5p, hsa-miR-4775, hsa-miR-4784, hsa-miR-4789-5p, hsa-miR-4793-5p, hsa-miR-484, hsa-miR-486-3p, hsa-miR-493-3p, hsa-miR-5007-3p, hsa-miR-500b-3p, hsa-miR-501-5p, hsa-miR-5010-3p, hsa-miR-5011-5p, hsa-miR-505-3p,
hsa-miR-5094, hsa-miR-5100, hsa-miR-517a-3p, hsa-miR-517b-3p, hsa-miR-517c-3p, hsa-miR-5196-3p, hsa-miR-539-5p, hsa-miR-548ae-3p, hsa-miR-548aj-3p, hsa-miR-548aj-5p, hsa-miR-548aq-3p, hsa-miR-548at-5p, hsa-miR-548av-3p, hsa-miR-548aw, hsa-miR-548c-3p, hsa-miR-548f-5p, hsa-miR-548g-3p, hsa-miR-548g-5p, hsa-miR-548x-3p, hsa-miR-548x-5p, hsa-miR-551b-5p, hsa-miR-5587-3p, hsa-miR-5683, hsa-miR-5689, hsa-miR-5692a,
hsa-miR-5702, hsa-miR-5703, hsa-miR-577, hsa-miR-578, hsa-miR-584-3p, hsa-miR-590-3p, hsa-miR-597-3p, hsa-miR-605-3p, hsa-miR-6086, hsa-miR-6090, hsa-miR-6126, hsa-miR-6127, hsa-miR-6129, hsa-miR-6130, hsa-miR-6133, hsa-miR-615-3p, hsa-miR-615-5p, hsa-miR-620, hsa-miR-627-3p, hsa-miR-636, hsa-miR-642a-3p, hsa-miR-642b-3p, hsa-miR-6505-3p, hsa-miR-6505-5p, hsa-miR-6511a-5p,
hsa-miR-655-5p, hsa-miR-6721-5p, hsa-miR-6730-3p, hsa-miR-6731-5p, hsa-miR-6732-3p, hsa-miR-6743-5p, hsa-miR-6752-3p, hsa-miR-6755-5p, hsa-miR-6758-5p, hsa-miR-6759-5p, hsa-miR-6770-3p, hsa-miR-6770-5p, hsa-miR-6777-5p, hsa-miR-6778-5p, hsa-miR-6783-5p, hsa-miR-6785-5p, hsa-miR-6788-5p, hsa-miR-6792-3p, hsa-miR-6794-3p, hsa-miR-6796-5p, hsa-miR-6797-5p, hsa-miR-6798-5p, hsa-miR-6799-3p, hsa-miR-6809-3p, hsa-miR-6816-5p,
hsa-miR-6820-5p, hsa-miR-6825-5p, hsa-miR-6835-3p, hsa-miR-6853-5p, hsa-miR-6856-5p, hsa-miR-6871-3p, hsa-miR-6873-5p, hsa-miR-6876-5p, hsa-miR-6878-5p, hsa-miR-6883-5p, hsa-miR-6889-5p, hsa-miR-7-5p, hsa-miR-7106-5p, hsa-miR-7108-3p, hsa-miR-7112-3p, hsa-miR-7159-3p, hsa-miR-7160-5p, hsa-miR-7162-3p, hsa-miR-765, hsa-miR-7850-5p, hsa-miR-7854-3p, hsa-miR-8072, hsa-miR-8077, hsa-miR-8085, hsa-miR-877-5p,
hsa-miR-885-3p, hsa-miR-888-3p, hsa-miR-92b-3p, hsa-miR-937-5p, hsa-miR-942-3p, hsa-miR-98-3p
